Phenotype: abnormal extensor digitorum longus morphology
Species: Mus musculus
Database: Mouse Genome Informatics, Mammalian Phenotype annotations of single-gene genotypes
Description: any structural anomaly of the penniform muscle of the lateral front part of the leg responsible for extension of the toes and dorsiflexion of the ankle
Identifier: MP:0004246
Synonyms: abnormal EDL morphology
Parent terms: is a abnormal hindlimb morphology; is a abnormal limb muscle morphology
Child terms with annotated genes: abnormal extensor digitorum longus weight (4)

Genes whose perturbation gives this phenotype (8):
- Ank1 (ankyrin 1, erythroid): Ank1<tm1Vso>/Ank1<tm1Vso> PMID:25354526
- Foxj3 (forkhead box J3): Foxj3<Gt(XL913)Byg>/Foxj3<Gt(XL913)Byg> PMID:19914232
- Fst (follistatin): Fst<tm1Zuk>/Fst<+> PMID:20810712
- Flnc (filamin C, gamma): Flnc<tm1Lmk>/Flnc<tm1Lmk> PMID:16914736
- Dmd (dystrophin, muscular dystrophy): Dmd<em1Wehi>/Y PMID:38602028
- Mybpc2 (myosin binding protein C, fast-type): Mybpc2<tm1Ssad>/Mybpc2<tm1Ssad> PMID:33888578
- Fkrp (fukutin related protein): Fkrp<tm1Scbr>/Fkrp<tm1Scbr> PMID:19155270
- Stac3 (SH3 and cysteine rich domain 3): Stac3<tm1a(KOMP)Wtsi>/Stac3<tm1a(KOMP)Wtsi> PMID:23626854

Further genes annotated to more specific terms (4):
- Ky (kyphoscoliosis peptidase)
- Nfatc3 (nuclear factor of activated T cells, cytoplasmic, calcineurin dependent 3)
- Selenon (selenoprotein N)
- Sgca (sarcoglycan, alpha (dystrophin-associated glycoprotein))
